Pathway: Glycogen metabolism
Species: Rattus norvegicus
Database: Wikipathways, Enrichment Map gene sets
Identifier: WP160

Genes (27):
Ppp2r5b, Gys1, Ppp2r3a, Phka2, Ppp2r2c, Ptpa, Pygb, Gsk3a, Phka1, Phkb, Gsk3b, Ppp2cb, Gbe1, Ugp2, Calm2, Pgm1, Gys2, Ppp2r2a, Pygm, Ppp2ca, Ppp2r1a, Gyg1, Ppp2r2b, Agl, Phkg1,
Ppp2r5a, Phkg2
